# brushfield spots

Organism: Homo sapiens
Source: Harmonizome dataset HPO Gene-Disease Associations
Set type: phenotype
Association: gene-phenotype associations by mapping disease genes to disease phenotypes
Measurement: association by data aggregation

The presence of whitish spots in a ring-like arrangement at the periphery of the iris. (Human Phenotype Ontology, HP_0001088)

Genes (15):
ABCD3, GATA1, PEX1, PEX10, PEX11B, PEX12, PEX13, PEX14, PEX16, PEX19, PEX2, PEX26, PEX3, PEX5, PEX6

Link: http://compbio.charite.de/hpoweb/showterm?id=HP:0001088
